# BH domain binding

Organism: Gallus gallus
Source: Gene Ontology annotations
Aspect: molecular function
Evidence codes: IEA electronic annotation

Binding to a Bcl-2 homology (BH) protein domain. Bcl-2-related proteins share homology in one to four conserved regions designated the Bcl-2 homology (BH) domains BH1, BH2, BH3 and BH4. These domains contribute at multiple levels to the function of these proteins in cell death and survival. Anti-apoptotic members of the Bcl-2 family have four BH domains (BH1-BH4). Pro-apoptotic members have fewer BH domains.

Genes annotated directly (1):
- MCL1 (MCL1 apoptosis regulator, BCL2 family member): enables, IEA

Further genes annotated to more specific terms (3):
- BCL2 (BCL2 apoptosis regulator)
- BCL2L1 (BCL2 like 1)
- RACK1 (receptor for activated C kinase 1)

Identifier: GO:0051400
Synonyms: Bcl-2 homology domain binding
Parent terms: is a protein domain specific binding
Child terms with annotated genes: BH3 domain binding (4)
